Irinotecan Action Pathway
Rattus norvegicus, PathWhiz, Enrichment Map gene sets

Identifier: PW000238
Note: members projected from human orthologs

Genes (18):
- Abcb1a (ATP binding cassette subfamily B member 1A)
- Abcc1 (ATP binding cassette subfamily C member 1)
- Abcg2 (ATP binding cassette subfamily G member 2)
- Bche (butyrylcholinesterase)
- Ces1d (carboxylesterase 1D)
- Ces2h (carboxylesterase 2H)
- Cyp3a73 (cytochrome P450, family 3, subfamily a, polypeptide 73)
- Dnajb11 (DnaJ heat shock protein family (Hsp40) member B11)
- Erp29 (endoplasmic reticulum protein 29)
- Hspa5 (heat shock protein family A (Hsp70) member 5)
- Hyou1 (hypoxia up-regulated 1)
- Pdia2 (protein disulfide isomerase family A, member 2)
- Pdia4 (protein disulfide isomerase family A, member 4)
- Pdia6 (protein disulfide isomerase family A, member 6)
- Sdf2l1 (stromal cell-derived factor 2-like 1)
- Top1 (DNA topoisomerase I)
- Ugt1a1 (UDP glucuronosyltransferase family 1 member A1)
- Ugt1a9 (UDP glucuronosyltransferase family 1 member A9)
